Organism: Homo sapiens
Source: Harmonizome dataset DGIdb Drug Targets 2026
Set type: drug
Association: protein-drug associations by data aggregation and curation
Measurement: association by data aggregation

Genes (65):
NEK4, PHKG2, HIPK4, SGK2, HIPK2, FER, NEK2, CAMK2D, MARK2, BRSK1, STK17A, CSNK1A1, CAMK2G, CSNK2A1, PKN2, MARK3, IRAK1, MAP3K20, CSNK1D, PIM3, MAP4K2, STK3, ITK, FRK, MINK1,
PRKAA1, SLK, CLK2, MAP4K5, PRKD2, DYRK1A, RPS6KA3, IRAK4, PRKD3, MAPK9, MAP4K4, CHEK2, RPS6KB1, BLK, ROCK1, LYN, PIM1, CLK4, SYK, ROCK2, NTRK3, CDK5, NTRK2, INSR, IGF1R,
SRC, GSK3B, LCK, AURKA, CDK1, AURKB, NTRK1, RET, FLT4, CDK2, ALK, FGFR1, KDR, YES1, MAPT

Set: GW441756X
Link: https://dgidb.org/results?searchType=drug&searchTerms=GW441756X
